# Hypertrophy Model WP1327

Organism: Danio rerio
Source: FishEnrichr library WikiPathways 2018
Set type: genes taking part in a curated pathway

Genes (14):
adam10a, ankrd1b, atf3, cyr61, dusp14, eif4ea, hbegfa, ifrd1, jund, mstnb, myog, nr4a3, vegfab, zeb1a
